# lissencephaly 10

Organism: Homo sapiens
Source: Rat Genome Database disease ontology annotations
Evidence codes: IAGP association of genotype and phenotype

A lissencephaly characterized by variably delayed development, mildly to moderately impaired intellectual development and language delay, seizures, brain features consistent with neuronal migration defects that has material basis in heterozygous mutation in the CEP85L gene on chromosome 6q22.31.

Genes annotated directly (1):
- CEP85L (centrosomal protein 85L): IAGP from ClinVar; IAGP from OMIM; IAGP from ClinVar PMID:25741868; 1 more

Identifier: DOID:0112229
Synonyms: CEP85L-RELATED CONDITION; LIS10
Parent terms: is a lissencephaly; is a autosomal dominant disease
